Pontine reticular nucleus, caudal part
Mus musculus (genes given as human orthologs), Harmonizome dataset Allen Brain Atlas Adult Mouse Brain Tissue Gene Expression Profiles

Set type: tissue
Association: gene-tissue associations by differential expression of gene across tissues
Measurement: gene expression by in situ hybridization

High expression (140):
- MTRFR (mitochondrial translation release factor in rescue)
- TLL1 (tolloid like 1)
- PGM3 (phosphoglucomutase 3)
- METTL21C (methyltransferase 21C, AARS1 lysine)
- KRT16 (keratin 16)
- PKMYT1 (protein kinase, membrane associated tyrosine/threonine 1)
- PILRB (paired immunoglobin like type 2 receptor beta)
- ALOX5 (arachidonate 5-lipoxygenase)
- BCL10 (BCL10 immune signaling adaptor)
- CA13 (carbonic anhydrase 13)
- ATP8B1 (ATPase phospholipid transporting 8B1)
- GPR75 (G protein-coupled receptor 75)
- ZCWPW1 (zinc finger CW-type and PWWP domain containing 1)
- TFF3 (trefoil factor 3)
- FAM228B (family with sequence similarity 228 member B)
- MYBPHL (myosin binding protein H like)
- PON3 (paraoxonase 3)
- PYCR2 (pyrroline-5-carboxylate reductase 2)
- SNRPD3 (small nuclear ribonucleoprotein D3 polypeptide)
- SORD (sorbitol dehydrogenase)
- SERPINA11 (serpin family A member 11)
- PDGFRL (platelet derived growth factor receptor like)
- REL (REL proto-oncogene, NF-kB subunit)
- KIF12 (kinesin family member 12)
- RBM27 (RNA binding motif protein 27)
- TMEM17 (transmembrane protein 17)
- TGFB1I1 (transforming growth factor beta 1 induced transcript 1)
- TMPRSS12 (transmembrane serine protease 12)
- CALHM4 (calcium homeostasis modulator family member 4)
- ZNF169 (zinc finger protein 169)
- BAP1 (BRCA1 associated deubiquitinase 1)
- ZNF18 (zinc finger protein 18)
- ERMP1 (endoplasmic reticulum metallopeptidase 1)
- ORAI1 (ORAI calcium release-activated calcium modulator 1)
- PLP1 (proteolipid protein 1)
- PCDHGA2 (protocadherin gamma subfamily A, 2)
- SPSB2 (splA/ryanodine receptor domain and SOCS box containing 2)
- TUBB2A (tubulin beta 2A class IIa)
- POLG (DNA polymerase gamma, catalytic subunit)
- FAM124B (family with sequence similarity 124 member B)
- EPS8L1 (EPS8 signaling adaptor L1)
- GPHA2 (glycoprotein hormone subunit alpha 2)
- FBXO28 (F-box protein 28)
- DYNLT3 (dynein light chain Tctex-type 3)
- GPR37 (G protein-coupled receptor 37)
- RAMAC (RNA guanine-7 methyltransferase activating subunit)
- PLXNA3 (plexin A3)
- TMEM87A (transmembrane protein 87A)
- TMEM41B (transmembrane protein 41B)
- CFAP299 (cilia and flagella associated protein 299)
- NCKIPSD (NCK interacting protein with SH3 domain)
- LRRC27 (leucine rich repeat containing 27)
- XK (X-linked Kx blood group antigen, Kell and VPS13A binding protein)
- CEP162 (centrosomal protein 162)
- YARS1 (tyrosyl-tRNA synthetase 1)
- HIF1AN (hypoxia inducible factor 1 subunit alpha inhibitor)
- SRP54 (signal recognition particle 54)
- SMU1 (SMU1 DNA replication regulator and spliceosomal factor)
- LGI3 (leucine rich repeat LGI family member 3)
- CAPZA3 (capping actin protein of muscle Z-line subunit alpha 3)
- SAP30L (SAP30 like)
- BMP8A (bone morphogenetic protein 8a)
- APMAP (adipocyte plasma membrane associated protein)
- OR10J5 (olfactory receptor family 10 subfamily J member 5)
- SLC36A4 (solute carrier family 36 member 4)
- DTD1 (D-aminoacyl-tRNA deacylase 1)
- CREBL2 (cAMP responsive element binding protein like 2)
- OR2B11 (olfactory receptor family 2 subfamily B member 11)
- ARMCX6 (armadillo repeat containing X-linked 6)
- NXPE3 (neurexophilin and PC-esterase domain family member 3)
- RAB30 (RAB30, member RAS oncogene family)
- ZNF605 (zinc finger protein 605)
- ZSCAN29 (zinc finger and SCAN domain containing 29)
- PLD1 (phospholipase D1)
- DIP2B (DIP2 acetate--CoA ligase B (putative))
- HAO1 (hydroxyacid oxidase 1)
- NIPA1 (NIPA magnesium transporter 1)
- TM7SF2 (transmembrane 7 superfamily member 2)
- NIF3L1 (NGG1 interacting factor 3 like 1)
- DNLZ (DNL-type zinc finger)
- PSMG2 (proteasome assembly chaperone 2)
- ELAPOR2 (endosome-lysosome associated apoptosis and autophagy regulator family member 2)
- DMP1 (dentin matrix acidic phosphoprotein 1)
- GRB7 (growth factor receptor bound protein 7)
- NEUROD4 (neuronal differentiation 4)
- SEZ6L2 (seizure related 6 homolog like 2)
- ATP6V1B2 (ATPase H+ transporting V1 subunit B2)
- FGFR4 (fibroblast growth factor receptor 4)
- SEPTIN4 (septin 4)
- ACTB (actin beta)
- ELP3 (elongator acetyltransferase complex subunit 3)
- HMOX1 (heme oxygenase 1)
- DNAL1 (dynein axonemal light chain 1)
- BLMH (bleomycin hydrolase)
- USP33 (ubiquitin specific peptidase 33)
- G6PC3 (glucose-6-phosphatase catalytic subunit 3)
- YPEL5 (yippee like 5)
- PGGHG (protein-glucosylgalactosylhydroxylysine glucosidase)
- ERC1 (ELKS/RAB6-interacting/CAST family member 1)
- KCNK18 (potassium two pore domain channel subfamily K member 18)
- RIMKLA (ribosomal modification protein rimK like family member A)
- NAPSA (napsin A aspartic peptidase)
- NODAL (nodal growth differentiation factor)
- TAS2R7 (taste 2 receptor member 7)
- ANKRD28 (ankyrin repeat domain 28)
- DDX47 (DEAD-box helicase 47)
- GLB1 (galactosidase beta 1)
- PCMTD1 (protein-L-isoaspartate (D-aspartate) O-methyltransferase domain containing 1)
- MRPL9 (mitochondrial ribosomal protein L9)
- CRYAB (crystallin alpha B)
- MRPL22 (mitochondrial ribosomal protein L22)
- DAP (death associated protein)
- NDUFAF2 (NADH:ubiquinone oxidoreductase complex assembly factor 2)
- TMTC3 (transmembrane O-mannosyltransferase targeting cadherins 3)
- TMEM62 (transmembrane protein 62)
- ADAMTSL2 (ADAMTS like 2)
- IFNK (interferon kappa)
- USP39 (ubiquitin specific peptidase 39)
- KCNK9 (potassium two pore domain channel subfamily K member 9)
- BOD1 (biorientation of chromosomes in cell division 1)
- STK3 (serine/threonine kinase 3)
- PYCR3 (pyrroline-5-carboxylate reductase 3)
- RIC3 (RIC3 acetylcholine receptor chaperone)
- NCOA4 (nuclear receptor coactivator 4)
- SPTLC2 (serine palmitoyltransferase long chain base subunit 2)
- ANKRD55 (ankyrin repeat domain 55)
- TONSL (tonsoku like, DNA repair protein)
- ATG2A (autophagy related 2A)
- BIN1 (bridging integrator 1)
- ESD (esterase D)
- APLP1 (amyloid beta precursor like protein 1)
- SCAMP3 (secretory carrier membrane protein 3)
- TBC1D2B (TBC1 domain family member 2B)
- CPAP (centrosome assembly and centriole elongation protein)
- EVPL (envoplakin)
- NDUFB10 (NADH:ubiquinone oxidoreductase subunit B10)
- CCDC127 (coiled-coil domain containing 127)
- EFCAB11 (EF-hand calcium binding domain 11)
- NDUFAB1 (NADH:ubiquinone oxidoreductase subunit AB1)
- CREB3 (cAMP responsive element binding protein 3)

Low expression (212):
TM9SF1, NECAP2, STRC, SAXO2, ZBTB37, ZNF14, ANPEP, OR4E2, SRSF11, TMOD4, IL17RA, DPPA2, CPED1, CD300E, SLC47A1, APOBEC4, PSMB8, TNFRSF18, PCDHGB6, TINAGL1, MTARC2, OIP5, ATP7A, UNK, NEXN,
DCTPP1, TOP2B, SH3BP2, ERLIN2, SERPINB9, SLC66A1, POLR2D, VAMP7, FRMPD2, EYA1, TOM1L1, MNMIP1, DSC3, BICDL2, GAL3ST2, ALPK1, PLEC, TES, ADAM20, PCDHGB3, NALCN, EPOR, ITGB2, POPDC1, DUSP13B,
PTPN2, MAP7D3, NRROS, HK3, TMEM202, STEAP3, CTDSP1, OR51B6, ZNF613, MOV10, SPAG8, COL8A2, ZIC1, ALAS2, ZCCHC24, SLC7A11, NSMCE4A, NXPE4, ITGAL, CA12, CCDC181, TXNL4B, CLDN19, GKN2, CYRIA,
TMEM229A, TMEM121B, OR2C1, LPCAT3, GPR146, C1QTNF2, MMD, BTNL2, RIC1, COL1A1, CD3D, CFAP141, SOX14, CYP20A1, F11R, SPMIP8, TRPS1, LY6D, SPATC1, TAS2R13, CD68, MUC20, BDH2, CCDC57, RNF169,
SULT1B1, CCDC82, RDH5, ABCA12, FFAR3, FIRRM, ABCC4, TXN2, CD38, DLX4, FCGR2A, EFNA2, SERINC4, IL21R, OTUD6A, CABP5, FREM1, FAM217A, BAHCC1, KLF5, CDH1, MYBPC2, CRYZL1, XRCC1, MFGE8,
FAM180A, BSX, RAG1, SH3TC1, CLRN1, INTS14, RORB, EPHA2, TASOR, MCOLN2, ZP2, CCDC175, LIPG, PCDHGA9, GARIN5B, OR9A2, DCLRE1A, SEPTIN12, TNS3, FMO2, RHBG, PDZRN3, GPR20, CYP2C8, NAT14,
SMC1B, RPL27, GPR33, NPPC, RAB8B, GP6, IQGAP2, COL22A1, AGMO, C16orf96, RASAL3, SPIN4, GLB1L2, C19orf67, COL4A3, THBS4, TNIK, SYT16, GCM2, UGT2B7, SLC52A2, SLC25A41, LECT2, CCK, TMEM263,
EFNA1, MLIP, NSL1, SLC44A5, SNX24, ARL13B, EMILIN1, NCKAP1L, MRC2, SLC16A11, KCNIP2, C3orf70, CCDC169-SOHLH2, SDC3, TOR3A, HES5, BMP2K, PRKAA2, NIPAL2, SRRM4, CELF2, FAM13C, ACTRT3, TAS2R31, CYB5D2,
FGFBP1, FRMD6, PRR15L, CYP3A7, TCP11L2, PCDHGB5, MIMS2, RELN, ITM2C, RBM14, AXIN2, SAMD8
